Organism: Macaca mulatta
Source: Gene Ontology annotations
Aspect: biological process
Evidence codes: IEA electronic annotation

Genes annotated directly (3):
- SHANK3 (SH3 and multiple ankyrin repeat domains 3): involved in, IEA
- SOX11 (SRY-box transcription factor 11): involved in, IEA
- SOX4 (SRY-box transcription factor 4): involved in, IEA

Further genes annotated to more specific terms (7):
- CLU (clusterin)
- CSF1 (colony stimulating factor 1)
- CSF1R (colony stimulating factor 1 receptor)
- CX3CL1 (C-X3-C motif chemokine ligand 1)
- IL33 (interleukin 33)
- NF2 (NF2, moesin-ezrin-radixin like (MERLIN) tumor suppressor)
- TREM2 (triggering receptor expressed on myeloid cells 2)

GO term: glial cell proliferation
The multiplication or reproduction of glial cells by cell division, resulting in the expansion of their population. Glial cells exist throughout the nervous system, and include Schwann cells, astrocytes, and oligodendrocytes among others.
Identifier: GO:0014009
Synonyms: glia proliferation
Parent terms: is a cell population proliferation; part of gliogenesis
Child terms with annotated genes: Schwann cell proliferation (1); microglial cell proliferation (6)
